Organism: Homo sapiens
Source: CellMarker 2.0
Tissue: Bronchoalveolar lavage
Condition: normal

Marker genes (4):
- CD3: experiment (PMID 33429418)
- CD4 (CD4 molecule): experiment (PMID 33429418)
- FOXP3 (forkhead box P3): experiment (PMID 33429418)
- IL2RA (interleukin 2 receptor subunit alpha): reported as CD25; experiment (PMID 33429418)

Cell type: Regulatory T(Treg) cell, Bronchoalveolar lavage
Cell Ontology: CL:0000815
Papers: Circuits between infected macrophages and T cells in SARS-CoV-2 pneumonia. Nature 2021 (PMID 33429418)
